# Decitabine

Organism: Homo sapiens
Source: DSigDB
Evidence: approved drug, ChEMBL activity

Targets (1):
- GMNN (geminin DNA replication inhibitor): Potency 231.1 nM
